Disease: exudative vitreoretinopathy 7
Species: Rattus norvegicus
Database: Rat Genome Database disease ontology annotations
Description: An exudative vitreoretinopathy that has material basis in heterozygous mutation in the CTNNB1 gene on chromosome 3p22.1.
Identifier: DOID:0080264
Synonyms: EVR7
Parent terms: is a exudative vitreoretinopathy; is a autosomal dominant disease
Evidence codes: ISO sequence orthology

Genes annotated directly (1):
- Ctnnb1 (catenin beta 1): ISO from OMIM; ISO from ClinVar PMID:23033978
